microRNA set: P00027 Heterotrimeric G protein signaling pathway Gq alpha and Go alpha mediated pathway
Species: Homo sapiens
Database: miEAA, miRWalk Pathways mature

microRNAs (90):
hsa-let-7a-5p, hsa-let-7b-5p, hsa-let-7d, hsa-let-7e-5p, hsa-miR-1-3p, hsa-miR-100-5p, hsa-miR-101-3p, hsa-miR-103a-3p, hsa-miR-106a-5p, hsa-miR-106b-5p, hsa-miR-107, hsa-miR-122-5p, hsa-miR-1226-3p, hsa-miR-124-3p, hsa-miR-125b-5p, hsa-miR-128-3p, hsa-miR-132-3p, hsa-miR-133a-3p, hsa-miR-138-5p, hsa-miR-142-3p, hsa-miR-146a-5p, hsa-miR-146b-5p, hsa-miR-148b-3p, hsa-miR-149-5p, hsa-miR-155-5p,
hsa-miR-16-5p, hsa-miR-17-3p, hsa-miR-17-5p, hsa-miR-185-5p, hsa-miR-186-5p, hsa-miR-192-5p, hsa-miR-193b-3p, hsa-miR-197-3p, hsa-miR-200c-3p, hsa-miR-205-5p, hsa-miR-21-5p, hsa-miR-215-5p, hsa-miR-22-3p, hsa-miR-221-3p, hsa-miR-23a-3p, hsa-miR-23b-3p, hsa-miR-24-2-5p, hsa-miR-26a-5p, hsa-miR-26b-5p, hsa-miR-27a-3p, hsa-miR-27b-3p, hsa-miR-296-3p, hsa-miR-29c-3p, hsa-miR-302b-3p, hsa-miR-30a-5p,
hsa-miR-30c-5p, hsa-mir-31, hsa-miR-31-3p, hsa-miR-31-5p, hsa-miR-32-5p, hsa-miR-320c, hsa-miR-324-5p, hsa-miR-331-3p, hsa-miR-335-5p, hsa-miR-337-3p, hsa-miR-340-5p, hsa-miR-342-3p, hsa-miR-34a-5p, hsa-miR-372-3p, hsa-miR-373-3p, hsa-miR-375-3p, hsa-miR-421, hsa-miR-423-5p, hsa-miR-424-5p, hsa-miR-4326, hsa-miR-455-3p, hsa-miR-484, hsa-miR-503-5p, hsa-miR-504-5p, hsa-miR-505-3p,
hsa-miR-505-5p, hsa-miR-518b, hsa-miR-589-3p, hsa-miR-615-3p, hsa-miR-7-5p, hsa-miR-744-5p, hsa-miR-877-3p, hsa-miR-9-5p, hsa-miR-92a-3p, hsa-miR-92b-3p, hsa-miR-93-5p, hsa-miR-935, hsa-miR-96-5p, hsa-miR-98-5p, hsa-miR-99a-3p
